GOBP_POSITIVE_REGULATION_OF_RECEPTOR_RECYCLING
Mus musculus, MSigDB 2026.2.Mm, GO biological process

positive regulation of receptor recycling

Exact source: GO:0001921

Members (17):
- Agtr1a (angiotensin II receptor, type 1a)
- Anxa2 (annexin A2)
- Arap1 (ArfGAP with RhoGAP domain, ankyrin repeat and PH domain 1)
- Dab2 (disabled 2, mitogen-responsive phosphoprotein)
- Ece1 (endothelin converting enzyme 1)
- Eps15 (EGFR pathway substrate 15)
- Inpp5f (inositol polyphosphate-5-phosphatase F)
- Nsf (N-ethylmaleimide sensitive fusion protein)
- Nsg1 (neuron specific gene family member 1)
- Popdc1 (popeye domain cAMP effector 1)
- Psen1 (presenilin 1)
- Psen2 (presenilin 2)
- Rab29 (RAB29, member RAS oncogene family)
- Ramp3 (receptor (calcitonin) activity modifying protein 3)
- Scrib (scribbled planar cell polarity)
- Snca (synuclein, alpha)
- Vamp3 (vesicle-associated membrane protein 3)
